# MAP3K20 (mitogen-activated protein kinase kinase kinase 20)

Organism: Homo sapiens
Source: KEA3, PhosphoSitePlus 2021 library
Content: substrates from PhosphoSitePlus

Substrates (3):
CHEK2 H3C1 MAP3K20
